Organism: Homo sapiens
Source: Harmonizome dataset Pathway Commons Protein-Protein Interactions
Set type: interacting protein
Association: protein-protein associations from low-throughput or high-throughput protein-protein interaction data
Measurement: association by data aggregation

Genes (972):
RPL4, HDAC6, RPL26, SCAMP1, EXOC7, MPRIP, AP1G1, RAB1A, JAK1, BIN1, PRKAG2, RABAC1, SNAP23, HTATSF1, CELSR3, HTRA1, SCP2, HSPA1B, RPL15, RPL13A, AIMP1, DYNLL1, CFL2, SGK3, KLC4,
TJP1, DGKQ, MAP2K4, SEPTIN7, MYO1A, PTBP1, KRT14, ARPC2, ANXA7, STXBP2, AP2M1, MAP1S, NUDC, PSMD3, CTTN, RPL10, PRKAR2A, CDK4, ERLIN2, RSU1, BAZ1A, SFPQ, RPS12, CAT, ABI1,
SMAD2, PPP3CA, PPP6R1, GOLGA2, MAPK3, CKAP4, FLNB, SCIN, MELK, SMC4, LRCH3, MOSPD2, RPLP2, TPM1, GNL3, MAPRE1, KRT10, EIF3I, VTI1A, MYO18A, BCLAF1, TMOD3, RAD50, SACK1H, XRCC6,
RACK1, RPS25, ANXA2, UBXN6, FGD4, GAA, RPL23, ATP6V0D1, FLOT1, SNF8, APPL1, TANK, SEC61A1, NUCLEOLIN, STEAP3, WASL, WDR1, HSP90AA1, PRDX1, AGK, SLC30A9, GNA11, PLA2G4B, RARS1, ANKRD11,
GAK, TAGLN2, CDC5L, BAZ1B, ARG1, GLYR1, ARHGAP8, GPRC5A, RPS11, PTPN14, EXOC4, STXBP3, HNRNPUL2, NIBAN2, RINT1, EIF3E, PRKCA, ARPC3, RPS6KA4, SNX14, COPE, EXOC5, CORO1B, RPL12, RIF1,
GNAI2, MYL12A, GOLGB1, CACYBP, ATM, RPS26, RPS3, STX3, TXLNA, EEF2, SNRNP200, SRSF10, PKN1, DYNC1H1, TAOK2, NONO, TMED10, THRAP3, HNRNPR, AP1M2, PTK2, CLTC, SF3A1, NEXN, PITPNB,
CCM2L, RPL27, LRP10, EEF1A1, SNX12, SRP9, ZWINT, SYK, ACTN1, STX12, DLD, DHX9, SERBP1, RPL18A, HCFC1, NFKB1, VPS4B, GNAI1, MAD2L1, RPS7, RPL30, ARHGAP35, RPS28, PRPF6, IMPDH2,
HNRNPD, SMAD9, APOB, TULP3, CDK5, VPS36, ARPC4, LRCH1, RAB3GAP1, ACTG2, RANBP1, PSMC1, VPS33B, PRKAA2, HNRNPA1, ARF1, DOCK1, RASSF3, NRF1, HSPA1L, CAB39, RANBP2, EIF3B, CCNT1, ARCN1,
PPP1R9B, SYNCRIP, ZNF326, H3C2, RPS3A, TPX2, KIF2A, HNRNPAB, DBN1, EXOC1, AGRN, TNPO1, CDK3, H2AC19, PTP4A1, STAT1, SLC25A3, SIGMAR1, MYL6, ACTG1, YWHAG, PLS3, VAMP3, NRBP1, DNMBP,
RPS16, ASAH1, PPM1A, RAB8A, EEF1G, PLEKHA7, PPP1CA, SMARCA4, IST1, ITPR3, RALA, EIF2D, RNPS1, ANXA9, HEBP1, TERF2, COPZ1, LRRFIP2, CTNNB1, DCD, RAB5B, CNN2, PDCD6, ANXA11, PAK2,
CALR, PABPC1, PRKCD, RPS23, TNK1, CSE1L, AAK1, KIF4A, RPL5, HNRNPU, RPS6KA5, PABPC4, ACOT11, SNX5, C1QTNF9, SYNJ2BP, ZWILCH, EEF1D, LATS2, TUBA1C, SIK3, SF3B3, SPTAN1, PIM1, ACTL6A,
VAPA, CAMK2G, STX5, STARD10, PLEC, TP53BP2, SURF4, TJP2, ECPAS, RPL21, ACTN4, ARPC5, MOB1A, SF3B4, HNRNPA2B1, VPS18, FLG2, ANXA6, SHC1, PLA2G4A, ULK3, ITGB4, MTOR, GIGYF2, CPNE1,
ACACA, VPS25, MAPK14, RPS6KA1, HNRNPH2, SNX1, RPS13, USE1, SPECC1, DIDO1, RPL23A, VPS26A, HSPD1, ACTR3, PKM, CDC42BPB, ATP6V1C2, GNAI3, RPL13, QARS, MYO3B, SEPTIN14, OPTN, URGCP, TUBA1B,
VPS37B, RASSF4, PFKP, SNAPIN, RALB, RAB21, RAB7A, CHMP5, DDX6, MAP3K11, STARD5, UPF1, PLIN3, LARS1, PLS1, PPP6C, TUBB3, ZFPL1, NPM1, EXOC3, KRT73, SEL1L, SNRPD2, RPL14, DISC1,
DDR1, CASK, ZFYVE1, LATS1, HLA-C, SHMT2, PRAF2, SOS1, HGS, GOSR2, RPS20, RPS18, CSNK2A1, PRMT5, RPS9, PRPF19, APC, KIFC1, FLII, BCCIP, MYH10, LARP1, CLTA, ATP5F1A, TP53BP1,
HSD17B4, GRWD1, NQO2, SF3B1, LUC7L2, RSF1, PLEK2, ATP6V1C1, SACM1L, CENPV, SNRNP40, UBA52, PRKAB2, SCARB2, ERBIN, HNRNPUL1, DNAJC10, HRNR, SERPINB12, TPM2, RPS27, ANKRD44, RANGAP1, RAB17, TBK1,
CANX, RAB19, TRIM24, FNBP1L, ARPC1A, ANXA1, DTNBP1, UGDH, DIAPH1, RPS10, PKN2, COL17A1, SEC61B, KLC2, CAMK2D, ACOT8, PIN1, EIF2B5, SMC3, DDX21, UTRN, TNFAIP8, VAC14, USP9X, STX4,
RPL19, RPL18, SIK2, SMAD4, MAP2K3, AP2B1, COL8A1, HSPA5, SEC23A, CEP63, AP2S1, RPN1, RPL7, ATP6V1H, GOLPH3, EPS8, IQGAP3, EPB41L2, ARL8A, PHB1, PRMT1, HNRNPDL, TXLNG, SPR, ABLIM3,
COMMD3, RAB18, KIF5B, RAPGEF4, PSMD1, EIF2B4, AURKB, GBF1, MYO1B, ARL1, DUT, PIK3C2B, PLEKHA2, IARS1, RAB23, GOLIM4, NSF, PCMT1, SKP1, HSPB1, EPS8L2, PTPN1, SNRPB2, KLB, STAM,
PRPF4, VAPB, RPS15A, UACA, MOB2, NCAPG, GSK3B, VPS35, NSMCE3, RAB11B, PDS5A, FRMPD3, PDHB, IQGAP1, MARK2, VAMP7, DDX5, UHRF1, VPS33A, TAP1, KRT5, RRBP1, TTN, KIF20B, STAT3,
RPL10A, ERGIC1, RAN, HOOK1, KRT19, RPS4X, DLAT, CISD2, HNRNPK, RPN2, ACAP2, RAB5C, STK4, IFT54, CBLB, VPS51, TM9SF1, ANKRD28, RPS19, ERLIN1, SNRPA1, ALB, ATP6V1B2, SEPTIN11, EPRS1,
PRKAA1, ATG7, VPS16, WASF2, SIRT7, SLC25A33, NAT10, HNRNPA3, SQSTM1, RAB43, RPS5, CAPZB, RAB10, RAB6A, LGALS3BP, SNRPD3, PPIA, RBMX, SMC2, LGMN, CCT7, DSP, NOP2, SWAP70, AIDA,
TPR, TUFM, XPO7, ANKRD52, KIF1A, PTPN11, MTREX, CSNK2A2, MYO1C, PSMA2, ZW10, RPS2, CFL1, DYNC1I2, NFYC, EGFR, PDCD4, GSTP1, MYOF, ACTC1, KRT6B, NIP7, AHNAK, GAPDH, DARS1,
EHD1, GDI2, UBB, RPL8, ACTR2, RAB14, HNRNPM, RAI14, KRT9, MYO7B, KRT8, WASHC2A, PSMD12, SHB, MYO6, VPS29, RAB13, CHD3, KRT16, BMP2K, GANAB, RPS6KA3, TNK2, RPL36, EIF4A3,
ANXA4, PSMD2, ANXA3, COPB2, PSEN1, SNX4, DOCK5, RABL3, VPS28, RHOA, IDS, CALCOCO2, RPS8, KRT1, SNPH, TLN1, ATP6V1D, PPP6R3, CALM1, DLST, RPL27A, EIF2B3, SERPINH1, EFTUD2, STOML2,
SNX3, DGKK, VASP, HNRNPC, COG3, PLEKHH1, ATAD3A, SCAMP2, LIN7C, EIF3A, EXOSC10, LRCH2, PHGDH, RUVBL2, TEC, AP2A1, STK10, GOSR1, CCT3, TRAPPC4, DOCK6, PLEKHG3, STX18, PDCD6IP, KRT15,
SYNPO, ECSIT, RTN3, PPP1R7, ELAVL1, ERGIC3, AZI2, ATP6V1A, KRT18, SPECC1L, OSBPL10, MAPK1, SSBP1, GOPC, KTN1, SLC25A4, PRPF8, RPS14, CLIP4, MYBPC2, TLN2, MAP4K4, FLNA, TNIK, LGR5,
KRT80, RBX1, ATP6V1G1, TERF1, EXOC8, ILKAP, ARL6IP1, HNRNPF, RACGAP1, SCFD1, HSP90AB1, SFT2D3, RPL31, DUSP3, HTT, RPL35A, LMO7, BCAP31, NUP50, XRN2, SVIL, KLC1, JUP, PRKD2, ATP6V1E1,
TUBB, STX17, VTA1, RIMS1, COPB1, RPS6KA6, RUVBL1, CHMP2A, GSK3A, SEC22B, USH1C, NUMA1, RASL11A, BET1, CTNND1, RPL24, GRIPAP1, CPNE3, MAPK7, RPSA, STAG1, THOC2, KRT17, CHMP1A, H2BC9,
RPL3, RHEB, VAMP8, TUBA4A, ILF3, PGAM5, AP3D1, SEPTIN2, MAPK8IP3, CAMKK2, CCND1, SEPTIN8, ABR, OSBP, SF3B2, MAPK8, MAPK6, RHOT1, PAWR, USP8, MARK1, MRE11, ILF2, PSMC2, PPP2CA,
CCDC50, SCFD2, CAD, RPL7A, AURKA, SAV1, RAB9A, EXOC2, RAB35, DHX15, DNM2, DCTN2, ELMO3, VPS4A, EIF2B2, TBC1D4, RAP1GDS1, RAB5A, CADPS2, EXOC6, PIK3R1, ITSN2, SEC31A, EIF3L, EIF4A1,
ASPSCR1, IQGAP2, MCM2, YBX1, PRKAG1, GCN1, SDF4, ACOX1, EIF3F, TFRC, CBFB, SAR1A, NRAS, PSMC4, SYNE2, UCHL3, EPHA2, SNX13, RASSF2, CDK1, LIMA1, MARK3, MYH9, KRT13, RAP2B,
DCTN3, RPL11, RAB33B, HNRNPH1, VAV3, SMARCA5, TRAPPC3, GNB1, LUZP1, ATG5, TRRAP, TAP2, VAV2, AIMP2, DNAJA2, ARF4, RMND1, ALDH3A2, MVP, PLEKHA5, IPO11, KRT2, MOB1B, SEPTIN9, CCT6A,
PUF60, RPS24, NSUN2, PDS5B, SMU1, SCAMP3, BLOC1S6, IKBKE, EIF2B1, PRKAB1, RAP1A, PPP5C, CDIPT, LMNA, YWHAZ, PLEKHF2, GSTM3, ARHGEF10L, CHD4, RABL6, RRAS2, PDPK1, GMFB, PSMA6, DOCK8,
PSMC5, SMC1A, H1-1, SNRPE, STX16, UNC93B1, CBR1, CCT2, RBBP7, RAB2A, RAC1, H4C6, DSG1, PSMC6, XPOT, AKT1S1, TRIM28, MYH14, MET, GSTM1, RPL17, GTF2I, LAMP1, EEA1, PPP1R12A,
RCC2, NEB, CHMP1B, SNX2, ABLIM1, GSN, TOM1, MYBBP1A, COPA, S100A6, MAPKAPK3, SUMO1, RPS6, BCAP29, RANBP17, ADRM1, KIAA1549, DSC1, ARAP1, MAP1B, DAPK3, AMOT, CD59, CDC42, STK33,
RPLP0, IPO7, HADHB, MMS19, MATR3, TUBB4B, KRT7, CNPY3, LRCH4, NAPG, ARL2, ANXA5, COPG1, STK38L, SPTBN1, KRT77, CSNK1A1, SAFB2, RASSF5, XPO4, GRB2, STAMBPL1, CORO1C, CHP1, EPPK1,
DYNC1LI2, PPP6R2, UBC, VIPAS39, PDLIM7, EHD4, XPO1, SUB1, PPP4R3A, SRP14, PITPNA, MARK4, HDAC1, GNAS, KRT6A, SEPTIN10, STK3, NAP1L1, HNRNPL, PHB2, RABEP1, ADAM10, IPCEF1, DDX39B, PSMC3,
ATP6V0C, DYNC1LI1, HSPA8, FSCN1, FER, COG4, RHOT2, ANKRD1, SH3BP5, BLOC1S5, PRKDC, KARS1, ALYREF, PSMA7, PPP1CB, EPS8L3, RASSF1, GEMIN5, DCTN1, EIF3C, CKAP5, AKR1B1

Gene set: DST
dystonin. This gene encodes a member of the plakin protein family of adhesion junction plaque proteins. Multiple alternatively spliced transcript variants encoding distinct isoforms have been found for this gene, but the full-length nature of some variants has not been defined. It has been reported that some isoforms are expressed in neural and muscle tissue, anchoring neural intermediate filaments to the actin cytoskeleton, and some isoforms are expressed in epithelial tissue, anchoring keratin-containing intermediate filaments to hemidesmosomes. Consistent with the expression, mice defective for this gene show skin blistering and neurodegeneration. [provided by RefSeq, Mar 2010] (NCBI Entrez Gene Database, 667)
Link: http://www.ncbi.nlm.nih.gov/gene/667
